DEVELOPMENTAL DELAY, IMPAIRED SPEECH, AND BEHAVIORAL ABNORMALITIES, WITH OR WITHOUT SEIZURES
Homo sapiens, Rat Genome Database disease ontology annotations

This is a neurodevelopmental disorder characterized by variably impaired skill acquisition apparent from infancy or early childhood. Affected individuals have predominant language delay with mild fine and gross motor deficits. Most patients have mild to moderately impaired intellectual development and behavioral abnormalities, including aggression, hyperactivity, and autism spectrum disorder.

Identifier: DOID:9008567
Synonyms: DEDISB
Parent terms: is a disease of mental health; is a epilepsy; is a Developmental Disabilities; is a speech disorder
Evidence codes: IAGP association of genotype and phenotype

Genes annotated directly (3):
- ARFGEF1 (ARF guanine nucleotide exchange factor 1): IAGP from ClinVar; IAGP from OMIM; IAGP from ClinVar PMID:17640864; 2 more
- SPTBN1 (spectrin beta, non-erythrocytic 1): IAGP from ClinVar PMID:25741868
- IL12RB2 (interleukin 12 receptor subunit beta 2): IAGP from ClinVar PMID:25741868
